fatty acid elongation
Sus scrofa, Gene Ontology annotations

The elongation of a fatty acid chain by the sequential addition of two-carbon units.

Identifier: GO:0030497
Parent terms: is a fatty acid biosynthetic process
Child terms with annotated genes: fatty acid elongation, saturated fatty acid (7); fatty acid elongation, unsaturated fatty acid (7)
Aspect: biological process
Evidence codes: IBA biological aspect of ancestor; IEA electronic annotation

Genes annotated directly (5):
- ABCD1 (ATP binding cassette subfamily D member 1): involved in, IEA
- HACD1 (3-hydroxyacyl-CoA dehydratase 1): involved in, IBA
- HACD2 (3-hydroxyacyl-CoA dehydratase 2): involved in, IBA; IEA
- HACD3 (3-hydroxyacyl-CoA dehydratase 3): involved in, IBA; IEA
- HACD4 (3-hydroxyacyl-CoA dehydratase 4): involved in, IBA; IEA

Further genes annotated to more specific terms (7):
ELOVL6, ELOVL1, ELOVL3, ELOVL7, ELOVL4, ELOVL5, ELOVL2
